antigen processing and presentation, exogenous lipid antigen via MHC class Ib (GO:0048007)
Mus musculus, miEAA, GO Annotations indirect mature

microRNAs (9):
mmu-miR-15a-5p, mmu-miR-17-5p, mmu-miR-3100-3p, mmu-miR-377-3p, mmu-miR-466d-5p, mmu-miR-466i-5p, mmu-miR-466k, mmu-miR-466l-5p, mmu-miR-542-3p
